Organism: Homo sapiens
Source: Harmonizome dataset WikiPathways Pathways 2024
Set type: pathway
Association: protein-pathway associations from curated pathways
Measurement: association by literature curation

Genes (37):
MAPK3, ITPR1, ELK1, RASGRF1, RHOA, JAK2, MAP2K2, HTR1A, FOS, RAP1A, MAP2K1, MAPK14, ELK4, PDPK1, HTR1E, HTR1D, HTR1B, GNAI3, MAP3K1, MAP2K3, STAT3, GNAI1, RPS6KA5, BRAF, MAP2K6,
GNAI2, GNAO1, PIK3CA, CREB1, MAPK1, MAPKAPK3, HTR2A, SRF, HTR1F, GNAQ, RASGRP1, MAPKAPK2

Set: Serotonin HTR1 group and FOS pathway
Link: https://www.wikipathways.org/pathways/WP722.html
